Phenotype: decreased sodium:hydrogen antiporter activity
Species: Schizosaccharomyces pombe
Database: PomBase single-locus phenotype annotations
Description: A molecular function phenotype in which the observed rate of sodium:hydrogen antiporter activity is decreased.
Identifier: FYPO:0002122
Synonyms: reduced sodium:hydrogen antiporter activity
Parent terms: is a decreased transporter activity; is a abnormal sodium:hydrogen antiporter activity

Genes whose perturbation gives this phenotype (1):
- nhe1 (plasma membrane/prospore membrane sodium ion/proton antiporter Nhe1/Sod2): nhe1-D266N (amino_acid_mutation, Not assayed or wild type, Substance quantification) PMID:14674689; nhe1-D266N,D267N (amino_acid_mutation, Not assayed or wild type, Substance quantification) PMID:14674689; nhe1-H367A (amino_acid_mutation, Not assayed or wild type, Substance quantification) PMID:14674689; 6 more
